Transcription factor: GABPA (GA binding protein transcription factor subunit alpha)
Species: Homo sapiens
Database: ChEA3 tissue library, ovary
Content: genes co-expressed with the factor in samples of this tissue

Co-expressed genes (300):
CGGBP1, SF3B1, ZFR, XPO1, RYK, FOXN2, MOB1A, RBM27, ARL5A, SLC25A46, SLC35A5, POT1, API5, MORC3, FBXL3, HCFC2, ELMOD2, SCYL2, ZNF451, LTN1, ZNF148, SP3, TWF1, BBS10, MANEA,
ZNF322, LARP4, HNRNPLL, FAM20B, CFAP97, SKIC3, ZBTB33, OSBPL8, RNF138, ZMYM1, CUL5, PRKAA1, MARCHF7, AGFG1, FBXL4, CCNT2, SPAST, XRN2, C5orf24, FHIP2A, PPP4R2, TIA1, CAND1, ITCH, ASNSD1,
NEK7, RPRD1A, DPY19L4, PIK3R4, ZNF644, PPP4R3A, FAR1, PCNP, TRMT1L, HLTF, RLF, FRS2, CREB1, ZNF680, SRP9, TBC1D15, ALG10B, TOMM70, ZMYM4, XRCC5, SLC71A1, TBK1, FBXO28, SPTY2D1, UBE2D3,
TRAPPC8, DHX40, PDCD6IP, YTHDF3, CARNMT1, LYSMD3, SCAMP1, FAM8A1, SLC30A6, AZIN1, UBXN4, CNST, NAA50, SOCS5, STT3B, TMED2, UBE3A, ANO6, NUDT12, TMED7, ZBTB41, RNF11, PJA2, POLR2B, MAP9,
CAPRIN1, BTBD1, SLC25A36, ZMPSTE24, SERP1, UFL1, ZMYM2, TRIP12, EDEM3, RAB2A, OR2C3, SMARCAD1, AFF4, CIBAR1, LMAN1, PRKAR1A, NUP205, RBBP4, FCHO2, HSD17B12, CD46, LRPPRC, HEATR1, NCKAP1, SEPTIN2,
ZNF146, COPB2, MTPN, SNX4, C5orf15, SLC30A9, ARL5B, POLR2M, NRIP1, NUP133, APPL1, ZBTB6, PNRC2, LMBRD2, SUB1, RBBP9, GLT8D1, AGL, HIPK3, PREPL, CANX, CTNNB1, PDS5A, SCAF8, PANK3,
TRAPPC11, RHOT1, FASTKD2, DSG2, ZBTB1, DCTN4, USP15, PIK3C2A, LIN7C, TTC3, B3GNT2, ERGIC2, RAB10, ZZZ3, ZC3H11A, RAP1B, CEP70, KRIT1, ABHD13, MFN1, ZNF800, AIDA, BTAF1, RMP64, PUM2,
ADD3, CUL3, LRRC58, IPO11, INTS8, IREB2, ZDHHC20, YES1, ZNF107, NBN, TRUB1, ACTR2, CCNT1, MAP4K3, SIKE1, U2SURP, UBE2Q2, COP1, UHMK1, CTDSPL2, FAM114A2, ATP11B, OXR1, TMED10, G2E3,
EIF3M, PPM1A, DENND6A, CLTC, EIF4G2, PTBP3, OSGEPL1, DCUN1D1, EXOC5, CAPN7, MORF4L2, LARS1, LZIC, ANKIB1, ZFYVE16, MTX3, RAB11FIP2, DDX6, OPA1, BNIP2, ARMC8, ATL2, RAB22A, MSH2, SETX,
ADAM10, FKTN, FEM1B, RBAK, BTG3, MTNAP1, TBC1D23, OMA1, GNAQ, CPNE3, HMGN4, TMEM260, PAWR, RICTOR, XPO4, EXTL2, DCLRE1A, ZBTB44, CEP20, ZNF24, MFF, ATP2C1, MYNN, WDFY1, CASD1,
MSH3, CEP57, TMEM230, SUCO, MRPS35, CMTR2, NPAT, QKI, SLC25A12, RLIM, ZNF770, STXBP3, TFAM, IMPACT, TOMM20, PPHLN1, PRKRA, RAB3GAP2, ATP2B1, CBFB, TM9SF3, BPNT2, SNX16, DPP8, SELENOI,
EEA1, EIF1AX, PPP3CB, ABCD3, MKLN1, ERLEC1, ADSS2, TMEM263, ZDHHC2, AQR, ACTR3, NDUFS1, SLC38A2, STAG2, GPBP1, OSBPL9, PHTF2, AFTPH, LYPLA1, MIER1, CSNK2A1, VEZF1, RWDD4, CCNC, PARP4
